# ZNF684 (zinc finger protein 684)

Organism: Homo sapiens
Source: ChEA3 tissue library, endocrine glands
Content: genes co-expressed with the factor in samples of this tissue

Co-expressed genes (300):
RP11-503N18.5, GOLGA6L22, EFCAB12, CA14, ZNF90P1, RP11-382D8.5, ZNF660, MYT1L, SCML4, ZNF321P, KLRG1, CACNB4, RP11-280O24.3, GMEB1, RIMKLA, ZNF584, RP11-386I23.1, ALDH8A1, UTS2B, CACNA1G, OSBPL6, P4HA3, KIAA2012, MTX1, ZNF215,
MRPL14, TACR2, TIMM21, HNRNPA1P40, CFAP97D1, CHRM2, RP11-209A2.1, ELOCP33, ZNF492, RFX2, MTCO1P14, SPRYD7, IAPP, MSANTD1, RP11-69M1.3, WASL, ENTREP3, DUXAP7, OXA1L, C4BPA, RP11-745A24.2, CCDC157, RP11-353H3.1, ICA1L, GCC1,
TMPRSS3, NUCLEOLINP1, PIGW, CTC-512J14.7, NDN, GPR12, SAMD15, B3GNT4, TBPL2, FAM180A, SMC5, NALF1, DCC, RP11-606M12.1, FAM174C, RP11-270M14.1, VMAC, NDUFA8, TLR6, CTD-2301A4.1, RP11-124D2.7, CYP4F22, ADGRG4, TNIP3, KCNC2,
HFE, RP11-560G2.2, ZNF774, POU5F1, C8orf34, SCHIP1, SLC25A33, RP11-522B15.6, GGTA1P, RP11-254B13.4, PRR19, HSD17B2, FAM216A, TESK2, TMA7, GRIA3, LYSET, CD180, CXorf38, TBC1D27P, EXO5, DHRS7B, ZDHHC12, CHEK2, ASB18,
DNAJC24, SLC61A1, CTD-2184D3.1, TRIM34, RP11-475C16.1, COMMD3, NOM1, OPRK1, RP11-140L24.3, TUBBP1, RP11-234N17.1, C1QTNF2, RP5-1198O20.5, MICOS13, TFIP11, KLF4, RP3-370M22.8, ACTG1P17, GADD45G, METTL8, ZNF284, ARSB, ZNF788P, PBLD, RPL23AP82,
MTHFD2L, RP11-8J23.1, RNF125, NOS1, OR8S1, CACNA1F, RNASEH2C, MRE11, RP11-266I3.1, GPRASP3, GFRAL, DNASE1L3, SRRD, MRPS9, MYB, B9D1, AURKAIP1, BCL2L15, RP4-612B18.1, POLR2D, PACRGL, SPC24, TBC1D31, C1orf35, CHL1,
SLC38A9, RPS6KB1, ROCK1P1, CTC-505O3.1, CYP4F3, LAMTOR3P2, OAS1, STAC2, GATC, CA5A, CLDN12, SLC23A3, PIGL, RP11-390F4.2, RPL31P1, USP38, SIGLEC11, RP11-809N15.3, SYT9, ARMC10, OSTC, NUDT6, TRPM8, RP11-398J16.1, ATP7A,
ZNF425, PPP1R14A, RP11-429P3.2, ZNF404, MYOZ3, PHKG2, WASH2P, NPAS3, RP5-994D16.11, DCAKD, PFN1P11, GAPDHP67, RAB33B, PSMA1, CTD-2062F14.2, DAMA-236L13.20, DHX29, PPP2R1B, SF3B6, RP11-10O17.1, TMEM154, RP11-26H16.1, SPINK9, POLN, DECR2,
DLEU1, ADD2, ZNF396, DYNLT3, YAE1, HPSE, CCDC167, ARMH4, RPL29P19, MTND2P2, RNF138, OR13I1P, SSR2, CARM1LP, RP11-728C8.1, TERB2, TMEM156, TMEM67, RTL8C, RP11-360D2.2, C1orf141, HAUS8, NVL, AC007041.2, RP11-159F24.2,
RP11-543B16.1, RP11-15G8.1, WDR73, CCDC107, XRCC2, AC073065.3, ST3GAL2, GAPDHP24, PLAC1, SELENOH, SCN1A, PAG1, ZNF169, HYLS1, CHCHD3, WDR62, RPS7P3, COMMD3-BMI1, RP11-170M17.2, MIS12, DPY19L2P2, ZNF121, NDUFAF3, RP11-428G5.7, ZNF18,
WDR54, CTD-2545G14.7, UNGP1, ZNF440, CD2BP2, ERI3, MRPL24, LYRM7, DPPA4, RAET1E, RPL37P23, CSTF1, SRD5A1, AC010287.1, CHERP, AQR, RP11-262D11.2, UGT2B15, RP11-404O13.4, IL1RAP, DMBT1L1, WDR89, TIMM17A, GPALPP1, DDX11,
MTRNR2L7, RP11-133K1.1, SLC60A1, RPS27L, ATP5MGL, KCNG4, TLCD5, FKBP14, SLC30A10, MOV10L1, TNFRSF17, HMGB1P39, RP11-126D17.1, RP11-566K19.12, AC104306.1, ANKRD30B, DADB-127H9.10, ZNF426, CTD-3105H18.14, RP11-624D20.1, PDE12, CTD-3214H19.12, ZNF551, CEP43, MIMS1
